Organism: Homo sapiens
Source: Probes & Drugs

Targets (4):
- F13A1 (coagulation factor XIII A chain): covalent; biochemical pActivity 6.6
- TGM1 (transglutaminase 1): biochemical pActivity 5.23
- TGM2 (transglutaminase 2): biochemical pActivity 7.28
- TGM3 (transglutaminase 3): covalent

Compound: PD139617
